Organism: Homo sapiens
Source: CellMarker 2.0
Tissue: Skin
Condition: Melanoma

Marker genes (1):
- FOXP3 (forkhead box P3): experiment (PMID 30054281)

Cell type: Effector T(Teff) cell, Skin, Melanoma
Cell Ontology: CL:0000911
Papers: Anti-CTLA-4 Immunotherapy Does Not Deplete FOXP3 + Regulatory T Cells (Tregs) in Human Cancers. Clinical cancer research : an official journal of the American Association for 2019 (PMID 30054281)
